Organism: Mus musculus
Source: miEAA, miRTarBase mature

microRNAs (6):
- mmu-miR-124-3p
- mmu-miR-329-3p
- mmu-miR-342-3p
- mmu-miR-362-3p
- mmu-miR-377-3p
- mmu-miR-466i-3p

microRNA set: Pgbd1
